# ZNF599 (zinc finger protein 599)

Organism: Homo sapiens
Source: ChEA3, ARCHS4 co-expression library
Content: the 300 genes whose expression follows the factor's most closely across public RNA-seq samples

Co-expressed genes (300):
UBE2U, CYLC1, KRT18P59, H2AP, RNF133, PCNAP1, TAAR2, KLF3P2, OR5I1, RPS2P25, TCF23, ZNF713, GTF2IP7, FAM221A, NPFFR1, OR7D2, TSLIG3C, HCAR1, CA5A, ATXN7L3, ZNF556, RPL31P52, ZNF793, ZBTB8B, ZNF674,
U2AF2, PKD1L2, PPP5D1P, CATSPERG, TRIM73, ZNF568, AP4S1, MORN3, ZNF774, GTF2IRD2, FAM227A, IZUMO2, TMEM266, ATP1A4, ZNF665, EFCAB12, ZNF891, BLTP2, OLA1P3, KIR3DX1, UPF1, TLCD2, HDGF, NACC1, ZNF716,
SPATA6L, ISY1-RAB43, NFE2L1, ZNF382, NOP9, TMEM105, NUGGC, MCF2L2, CHMP4B, NMNAT1, HINFP, ABHD1, HNRNPL, MRPS17P1, GANAB, MOGS, KIF6, CYP27C1, PRPF19, PPP1R9B, SZRD1, GNB1, INPPL1, MPV17L, ZBTB8A,
MINK1, FOXL2NB, BAG6, LRRC59, PCDHGA6, LINC02210, RAD23B, SMG5, RAB35, CFAP221, EIF4G1, OAZ3, MOGAT3, PLEKHD1, APH1A, ARF3, ELOCP33, ZNF273, ZKSCAN3, KCTD19, PBX2, STMND1, BCAS4, PCDHA4, CCDC122,
RNFT2, C5AR2, CNOT4, PRRC2A, PSPN, ADGRD2, RILPL1, P2RX5-TAX1BP3, CABP4, TERB1, NPAP1, KDM5C, ACBD7, PDCD6IPP2, SH3BP5L, TRAF7, CFAP92, ZNF554, LRRC36, ZNF829, ZNF785, PXMP4, WDR1, MGAT4B, CCNB3P1,
GALR1, LRRC57, CATIP, POLN, IFT22, CENPB, PRKCSH, FAM120A, AKT1, PRR19, LRTOMT, MYH9, ZNF506, DAPK2, HYKK, PAAF1, OR11A1, TMEM213, GEMIN6, OTUD6A, TCEANC2, LRRC74B, PDE4C, XKR5, DNAJC5,
RGPD5, ZNF70, RSPH10B2, MEIOC, FLII, STPG1, ZDHHC5, MYCBPAP, SLC26A8, PDZD7, VENTXP4, ZNF8, ASPA, CLUH, EFCAB6, AAMDC, PCDHA9, TOGARAM2, TRIM28, F2RL3, FAM153CP, EEF2, CDC42BPB, LHFPL5, PCDHB1,
HNRNPUL2-BSCL2, PPP6R1, ZDHHC15, CNR2, PPP3R1, TAOK2, RHBG, UBTF, TRIM72, AMD1P4, XPNPEP3, ABCA9, NUCB1, GABPB2, SEC24D, ZNF969P, ZBTB3, GCN1, NMTRS-TGA3-1, IGHD1-1, IGHD1-14, IGHD1-20, IGHD1-26, IGHD1-7, IGHD1OR15-1A,
IGHD1OR15-1B, IGHD2-21, IGHD4-11, IGHD4-17, IGHD4-23, IGHD4-4, IGHD4OR15-4A, IGHD4OR15-4B, IGHD5-12, IGHD5-18, IGHD5-24, IGHD5-5, IGHD5OR15-5A, IGHD5OR15-5B, IGHD6-13, IGHD6-19, IGHD6-25, IGHD6-6, IGHD7-27, IGHVIII-22-2, TRBD1, TRDD1, TRDD2, TRDD3, TRIM60P10Y,
ELOCP4, HIRA, ZNF383, IGHD3OR15-3A, IGHD3OR15-3B, FER1L5, HDLBP, TSPY21P, TMC2, ELOCP13, ZNF99, KRTAP5-14P, SEC61A1, SP1, TMEM192, MPLKIP, PCDHGA8, LAMP1, IFT38, TSPAN10, ZNF835, SBF1, FAM168B, OLA1P2, YWHAEP2,
PTGES3L, MORN1, TSPY16P, NELFB, ACTR2, PATE4, PTGR2, LASP1, SH2D3A, ACTG1P9, SEPTIN9, TMEM68, PLCB3, SLC9A4, PROSER3, MTND3P3, IGHD2OR15-2A, IGHD2OR15-2B, CIC, MAS1, PGBD4, RAB1B, NICN1, CFAP74, YBX1,
SLC52A1, MFN2, SART1, P4HB, IPO7, USHBP1, OPRD1, DAND5, RBM22P2, CRYZL1, HNRNPUL1, FAAP24, WFDC1, ZNF850, IDO2, SNRNP70, HNRNPUL2, INTS1, TLN1, EFCAB3, ELOCP9, USP5, PCBD2, CSTL1, ASB18
